Organism: Mus musculus
Source: miEAA, miRBase Seed family mature

microRNAs (1):
mmu-miR-293-3p

microRNA set: GUGCCGC
